Organism: Homo sapiens
Source: Enrichr library lncHUB lncRNA Co-Expression
Set type: genes whose expression correlates most with the named gene across public RNA-seq samples
Resource: https://amp.pharm.mssm.edu/lnchub/

Genes (100):
- ANKRD28 (ankyrin repeat domain 28)
- ANKRD54 (ankyrin repeat domain 54)
- ANKS1A (ankyrin repeat and sterile alpha motif domain containing 1A)
- ARHGAP15 (Rho GTPase activating protein 15)
- ATP8B2 (ATPase phospholipid transporting 8B2)
- B4GALT6 (beta-1,4-galactosyltransferase 6)
- BFSP1 (beaded filament structural protein 1)
- BIN3 (bridging integrator 3)
- BMX (BMX non-receptor tyrosine kinase)
- C10orf90 (chromosome 10 open reading frame 90)
- C1QTNF3 (C1q and TNF related 3)
- CALCA (calcitonin related polypeptide alpha)
- CCN5 (cellular communication network factor 5)
- CD320 (CD320 molecule)
- CDH19 (cadherin 19)
- CHL1 (cell adhesion molecule L1 like)
- CNBD1 (cyclic nucleotide binding domain containing 1)
- CNIH3 (cornichon family AMPA receptor auxiliary protein 3)
- CNPY4 (canopy FGF signaling regulator 4)
- COL19A1 (collagen type XIX alpha 1 chain)
- CT55 (cancer/testis antigen 55)
- CTU2 (cytosolic thiouridylase subunit 2)
- DDOST (dolichyl-diphosphooligosaccharide--protein glycosyltransferase non-catalytic subunit)
- DISC1 (DISC1 scaffold protein)
- ENTHD1 (ENTH domain containing 1)
- ERVFRD-1 (endogenous retrovirus group FRD member 1, envelope)
- ETV5 (ETS variant transcription factor 5)
- EXTL1 (exostosin like glycosyltransferase 1)
- FARP2 (FERM, ARH/RhoGEF and pleckstrin domain protein 2)
- FCRLA (Fc receptor like A)
- FKBP7 (FKBP prolyl isomerase 7)
- FMOD (fibromodulin)
- FOXD3 (forkhead box D3)
- GAL3ST4 (galactose-3-O-sulfotransferase 4)
- GJA3 (gap junction protein alpha 3)
- GNG2 (G protein subunit gamma 2)
- GNG7 (G protein subunit gamma 7)
- HAPLN1 (hyaluronan and proteoglycan link protein 1)
- HMCN1 (hemicentin 1)
- IFT81 (intraflagellar transport 81)
- IGSF11 (immunoglobulin superfamily member 11)
- ITIH6 (inter-alpha-trypsin inhibitor heavy chain family member 6)
- KIR3DP1 (killer cell immunoglobulin like receptor, three Ig domains pseudogene 1)
- KRTAP13-4 (keratin associated protein 13-4)
- KRTAP19-1 (keratin associated protein 19-1)
- KRTAP19-3 (keratin associated protein 19-3)
- KRTAP19-4 (keratin associated protein 19-4)
- KRTAP19-7 (keratin associated protein 19-7)
- KRTAP20-1 (keratin associated protein 20-1)
- KRTAP20-2 (keratin associated protein 20-2)
- KRTAP6-1 (keratin associated protein 6-1)
- KRTAP7-1 (keratin associated protein 7-1)
- KRTAP8-1 (keratin associated protein 8-1)
- LOXL3 (lysyl oxidase like 3)
- LOXL4 (lysyl oxidase like 4)
- LRPAP1 (LDL receptor related protein associated protein 1)
- MAGEC1 (MAGE family member C1)
- MAGEC2 (MAGE family member C2)
- MCM7 (minichromosome maintenance complex component 7)
- METAP1D (methionyl aminopeptidase type 1D, mitochondrial)
- MIA (MIA SH3 domain containing)
- MIA-RAB4B (MIA-RAB4B readthrough (NMD candidate))
- MOK (MOK protein kinase)
- NANOS1 (nanos C2HC-type zinc finger 1)
- NRP2 (neuropilin 2)
- OPN1SW (opsin 1, short wave sensitive)
- OPN3 (opsin 3)
- OR5D16 (olfactory receptor family 5 subfamily D member 16)
- OTOA (otoancorin)
- P2RX7 (purinergic receptor P2X 7)
- PLOD1 (procollagen-lysine,2-oxoglutarate 5-dioxygenase 1)
- PLOD3 (procollagen-lysine,2-oxoglutarate 5-dioxygenase 3)
- POLR3D (RNA polymerase III subunit D)
- POLR3G (RNA polymerase III subunit G)
- PRAME (PRAME nuclear receptor transcriptional regulator)
- RNF125 (ring finger protein 125)
- RNF175 (ring finger protein 175)
- RXRG (retinoid X receptor gamma)
- S1PR2 (sphingosine-1-phosphate receptor 2)
- SERPINE2 (serpin family E member 2)
- SH3TC2 (SH3 domain and tetratricopeptide repeats 2)
- SOX10 (SRY-box transcription factor 10)
- SPRY4 (sprouty RTK signaling antagonist 4)
- SRM (spermidine synthase)
- ST3GAL2 (ST3 beta-galactoside alpha-2,3-sialyltransferase 2)
- STK10 (serine/threonine kinase 10)
- STKLD1 (serine/threonine kinase like domain containing 1)
- TAAR8 (trace amine associated receptor 8)
- TAAR9 (trace amine associated receptor 9)
- TEX13D (TEX13 family member D)
- TMEM229B (transmembrane protein 229B)
- TNFRSF19 (TNF receptor superfamily member 19)
- TRIM77 (tripartite motif containing 77)
- USP48 (ubiquitin specific peptidase 48)
- VARS1 (valyl-tRNA synthetase 1)
- WDR46 (WD repeat domain 46)
- WDR64 (WD repeat domain 64)
- WNT16 (Wnt family member 16)
- ZNF280A (zinc finger protein 280A)
- ZNF280B (zinc finger protein 280B)

Gene set: LINC00352
